Relations of Homo sapiens PSMG2 in curated interaction databases, through Pathway Commons

PSMG2 interacts with A1CF (IntAct/BioGRID) [PMID 28514442, 33961781]; AMPD2 (BioGRID) [PMID 33961781]; ATF2 (BIND) [PMID 15546613]; BCAR1 (BioGRID) [PMID 33001583]; BRD4 (BioGRID) [PMID 32416067]; C6orf15 (BioGRID) [PMID 33961781]; CA10 (IntAct/BioGRID) [PMID 26186194, 28514442, 33961781]; CCDC22 (BioGRID) [PMID 26344197]; CEACAM16 (BioGRID) [PMID 33961781]; E2F1 (BIND) [PMID 11799066, 11799067, 12808131]; E2F4 (BIND) [PMID 11799066, 11799067, 15525513]; FAM89B (BioGRID) [PMID 33961781]; FARSA (BioGRID) [PMID 26344197]; FBXO7 (IntAct/BioGRID) [PMID 26186194, 28514442, 33961781]; FN1 (IntAct/BioGRID) [PMID 19738201]; FOXR2 (IntAct/BioGRID) [PMID 26186194, 28514442, 33961781]; IBSP (BioGRID) [PMID 33961781]; JUN (BIND) [PMID 15546613]; KRT31 (IntAct/BioGRID) [PMID 25416956, 32296183]; LINGO1 (IntAct/BioGRID) [PMID 28514442, 33961781]; MAX (BIND) [PMID 12808131]; MELK (BioGRID) [PMID 35271311]; MYC (BIND) [PMID 15856024]; NOTCH2NLA (IntAct/BioGRID) [PMID 25416956]; NRIP3 (IntAct/BioGRID) [PMID 28514442, 33961781].
PSMG2 interacts with NUDCD1 (IntAct) [PMID 29021621]; PAFAH1B2 (BioGRID) [PMID 26344197]; PHAF1 (IntAct/BioGRID) [PMID 26186194, 28514442, 33961781]; POLR2A (BIND) [PMID 15899964]; POMP (IntAct/BioGRID) [PMID 17189198, 17948026, 26186194, 28514442, 33961781, 35271311]; PRR27 (BioGRID) [PMID 33961781]; PSMA1 (IntAct/BioGRID) [PMID 26186194, 26344197, 28514442, 29568061, 33961781]; PSMA2 (BioGRID) [PMID 19193609, 26344197, 33961781, 35271311]; PSMA3 (BioGRID) [PMID 26344197, 33961781]; PSMA4 (IntAct/BioGRID) [PMID 17948026, 26344197, 33961781, 35271311]; PSMA5 (BioGRID) [PMID 26186194, 26344197, 33961781, 35271311]; PSMA6 (BioGRID) [PMID 17189198, 33961781]; PSMA7 (BioGRID) [PMID 33961781, 35271311]; PSMA8 (BioGRID) [PMID 33961781]; PSMB1 (IntAct/BioGRID) [PMID 28514442, 33961781, 35271311]; PSMB2 (IntAct/BioGRID) [PMID 28514442, 33961781]; PSMB3 (IntAct/BioGRID) [PMID 26344197, 28514442, 33961781]; PSMB4 (IntAct/BioGRID) [PMID 26186194, 26344197, 28514442, 33961781]; PSMB5 (BioGRID) [PMID 26344197, 33961781]; PSMB6 (BioGRID) [PMID 26344197]; PSMB7 (IntAct/BioGRID) [PMID 26186194, 28514442, 33961781]; PSMB8 (BioGRID) [PMID 33961781]; PSMB9 (IntAct/BioGRID) [PMID 26186194, 28514442, 30833792, 33961781]; PSMC3 (BioGRID) [PMID 26344197]; PSMC5 (BioGRID) [PMID 26344197].
PSMG2 interacts with PSMD13 (BioGRID) [PMID 26344197]; PSMD7 (BioGRID) [PMID 26344197]; PSME1 (IntAct/BioGRID) [PMID 28514442, 33961781, 35271311]; PSME2 (BioGRID) [PMID 33961781]; PSMF1 (IntAct/BioGRID) [PMID 26186194, 28514442, 33961781]; PSMG1 (IntAct/BioGRID) [PMID 17189198, 22939629, 26109405, 26186194, 26344197, 28514442 and 4 more]; PSMG3 (IntAct/BioGRID) [PMID 17189198, 26186194, 28514442, 33961781, 35271311]; PSMG4 (IntAct/BioGRID) [PMID 26186194, 28514442, 33961781, 35271311]; RAB40C (BioGRID) [PMID 33961781]; RB1 (BIND) [PMID 12391156]; RBL2 (BIND) [PMID 15525513]; SEM1 (IntAct/BioGRID) [PMID 24811749]; SLC35F6 (IntAct/BioGRID/HPRD) [PMID 16169070]; SMAD7 (BioGRID) [PMID 33961781]; SOST (IntAct/BioGRID) [PMID 28514442, 33961781]; SPATA8 (IntAct/BioGRID) [PMID 28514442, 33961781]; TAF1 (BIND) [PMID 12808131, 15899964, 15988478]; TCF4 (IntAct/BioGRID) [PMID 25416956]; THOP1 (BioGRID) [PMID 22939629]; TRIM67 (BioGRID) [PMID 36215168]; UCHL5 (BioGRID) [PMID 34761751]; WARS1 (BioGRID) [PMID 26344197]; WDR83 (IntAct/BioGRID) [PMID 26186194, 28514442, 33961781]; XAGE3 (IntAct/BioGRID) [PMID 28514442, 33961781]; ZBTB17 (BIND) [PMID 15856024].
PSMG2 interacts with ZRANB1 (BioGRID) [PMID 35944360].
PSMG2 is in a complex with PSMG1 (IntAct/CORUM) [PMID 14681455, 16251969, 35451017].